Organism: Homo sapiens
Source: Gene Ontology annotations
Aspect: biological process
Evidence codes: IEA electronic annotation; IMP mutant phenotype

Genes annotated directly (1):
- SIRT1 (sirtuin 1): involved in, IMP PMID:21149730; IEA

GO term: pyrimidine dimer repair by nucleotide-excision repair
The repair of UV-induced T-T, C-T, and C-C dimers by the recognition and removal of the damaged DNA strand from the DNA helix as an oligonucleotide. The small gap left in the DNA helix is filled in by the sequential action of DNA polymerase and DNA ligase.
Identifier: GO:0000720
Parent terms: is a nucleotide-excision repair; is a pyrimidine dimer repair
